# clathrin adaptor complex

Organism: Homo sapiens
Source: Harmonizome dataset GO Cellular Component Annotations 2023
Set type: cellular component
Association: gene-cellular component associations from curated gene annotations
Measurement: association by literature curation

A membrane coat adaptor complex that links clathrin to a membrane. (Gene Ontology, GO_0030131)

Genes (20):
AP1M2, AP1M1, AFTPH, SLC18A3, AP2B1, AP2M1, AP1S3, AP2A2, AP2S1, SYNRG, AP1S2, AP1S1, AP1G2, AP2A1, AP1G1, SGIP1, AP1B1, STON2, STON1, CLBA1

Link: http://amigo.geneontology.org/amigo/term/GO:0030131
